Disease: Necrosis
Organism: Homo sapiens
Source: DisGeNET, curated associations
Class: Organ or Tissue Function
UMLS: C0027540

Associated genes (55):
- AGT (angiotensinogen): score 0.30; CTD; 2 papers
- AHR (aryl hydrocarbon receptor): score 0.30; CTD; 1 papers
- APP (amyloid beta precursor protein): score 0.30; CTD; 1 papers
- FAS (Fas cell surface death receptor): score 0.30; CTD; 1 papers
- ARG2 (arginase 2): score 0.30; CTD; 1 papers
- ATF4 (activating transcription factor 4): score 0.30; CTD; 1 papers
- BCL2 (BCL2 apoptosis regulator): score 0.30; CTD; 2 papers
- BCR (BCR activator of RhoGEF and GTPase): score 0.30; CTD; 1 papers
- CAST (calpastatin): score 0.30; CTD; 1 papers
- CAT (catalase): score 0.30; CTD; 2 papers
- CD40LG (CD40 ligand): score 0.30; CTD; 1 papers
- CDC42 (cell division cycle 42): score 0.30; CTD; 1 papers
- SLC31A1 (solute carrier family 31 member 1): score 0.30; CTD; 1 papers
- CTF1 (cardiotrophin 1): score 0.30; CTD; 1 papers
- CTSB (cathepsin B): score 0.30; CTD; 1 papers
- CYP2E1 (cytochrome P450 family 2 subfamily E member 1): score 0.30; CTD; 2 papers
- DMD (dystrophin): score 0.30; CTD; 1 papers
- FABP3 (fatty acid binding protein 3): score 0.30; CTD; 1 papers
- GAPDH (glyceraldehyde-3-phosphate dehydrogenase): score 0.30; CTD; 1 papers
- GATM (glycine amidinotransferase): score 0.30; CTD; 1 papers
- GSTP1 (glutathione S-transferase pi 1): score 0.30; CTD; 1 papers
- HMGB1 (high mobility group box 1): score 0.30; CTD; 2 papers
- IFNG (interferon gamma): score 0.30; CTD; 2 papers
- IL1B (interleukin 1 beta): score 0.30; CTD; 3 papers
- IL1RN (interleukin 1 receptor antagonist): score 0.30; CTD; 2 papers
- IL6 (interleukin 6): score 0.30; CTD; 1 papers
- IL17A (interleukin 17A): score 0.30; CTD; 1 papers
- KRT18 (keratin 18): score 0.30; CTD; 1 papers
- LGALS3 (galectin 3): score 0.30; CTD; 1 papers
- LPL (lipoprotein lipase): score 0.30; CTD; 1 papers
- MGMT (O-6-methylguanine-DNA methyltransferase): score 0.30; CTD; 1 papers
- MTHFR (methylenetetrahydrofolate reductase): score 0.30; CTD; 1 papers
- MYCN (MYCN proto-oncogene, bHLH transcription factor): score 0.30; CTD; 1 papers
- NFE2L2 (NFE2 like bZIP transcription factor 2): score 0.30; CTD; 1 papers
- NOS2 (nitric oxide synthase 2): score 0.30; CTD; 2 papers
- POMC (proopiomelanocortin): score 0.30; CTD; 1 papers
- PRNP (prion protein (Kanno blood group)): score 0.30; CTD; 1 papers
- RBP4 (retinol binding protein 4): score 0.30; CTD; 1 papers
- SET (SET nuclear proto-oncogene): score 0.30; CTD; 1 papers
- SOD1 (superoxide dismutase 1): score 0.30; CTD; 1 papers
- SOD2 (superoxide dismutase 2): score 0.30; CTD; 2 papers
- SOD3 (superoxide dismutase 3): score 0.30; CTD; 1 papers
- SPARC (secreted protein acidic and cysteine rich): score 0.30; CTD; 1 papers
- TBXA2R (thromboxane A2 receptor): score 0.30; CTD; 1 papers
- TNF (tumor necrosis factor): score 0.30; CTD; 4 papers
- TNNT2 (troponin T2, cardiac type): score 0.30; CTD; 1 papers
- AIFM1 (apoptosis inducing factor mitochondria associated 1): score 0.30; CTD; 1 papers
- ATG5 (autophagy related 5): score 0.30; CTD; 1 papers
- NR1H4 (nuclear receptor subfamily 1 group H member 4): score 0.30; CTD; 1 papers
- ATG7 (autophagy related 7): score 0.30; CTD; 1 papers
- PUF60 (poly(U) binding splicing factor 60): score 0.30; CTD; 1 papers
- HAVCR1 (hepatitis A virus cellular receptor 1): score 0.30; CTD; 1 papers
- DPP7 (dipeptidyl peptidase 7): score 0.30; CTD; 1 papers
- RDH13 (retinol dehydrogenase 13): score 0.30; CTD; 1 papers
- MIR192 (microRNA 192): score 0.30; CTD; 1 papers
